Organism: Homo sapiens
Source: miEAA, GO Annotations indirect mature

microRNAs (113):
- hsa-miR-877-3p
- hsa-miR-8052
- hsa-miR-6872-3p
- hsa-miR-4258
- hsa-miR-6825-5p
- hsa-miR-3126-5p
- hsa-miR-4651
- hsa-miR-6749-3p
- hsa-miR-4314
- hsa-miR-362-3p
- hsa-let-7f-1-3p
- hsa-miR-940
- hsa-miR-5001-5p
- hsa-miR-4253
- hsa-miR-4707-3p
- hsa-miR-8485
- hsa-miR-4489
- hsa-miR-329-3p
- hsa-miR-6808-5p
- hsa-miR-1260b
- hsa-miR-3151-5p
- hsa-miR-320a-3p
- hsa-miR-6766-5p
- hsa-miR-605-3p
- hsa-miR-4278
- hsa-miR-4763-3p
- hsa-miR-4498
- hsa-miR-1207-5p
- hsa-miR-4429
- hsa-miR-5787
- hsa-miR-603
- hsa-miR-6873-5p
- hsa-miR-3941
- hsa-miR-7845-5p
- hsa-miR-6877-3p
- hsa-miR-6132
- hsa-miR-6769b-5p
- hsa-miR-98-3p
- hsa-let-7b-5p
- hsa-miR-6789-5p
- hsa-miR-6778-3p
- hsa-miR-3175
- hsa-miR-218-5p
- hsa-miR-1185-1-3p
- hsa-miR-532-3p
- hsa-miR-378g
- hsa-miR-3714
- hsa-miR-365b-5p
- hsa-miR-4674
- hsa-miR-636
- hsa-miR-4456
- hsa-miR-6782-5p
- hsa-miR-92a-2-5p
- hsa-let-7a-3p
- hsa-miR-6824-5p
- hsa-miR-612
- hsa-miR-4283
- hsa-miR-320d
- hsa-miR-5189-5p
- hsa-miR-4700-5p
- hsa-miR-939-5p
- hsa-miR-4505
- hsa-miR-1224-3p
- hsa-miR-4731-5p
- hsa-miR-9-3p
- hsa-miR-8089
- hsa-miR-6860
- hsa-miR-3187-5p
- hsa-miR-6789-3p
- hsa-miR-3166
- hsa-miR-654-5p
- hsa-miR-4437
- hsa-miR-17-5p
- hsa-miR-1229-3p
- hsa-miR-6836-5p
- hsa-miR-6769a-5p
- hsa-miR-124-3p
- hsa-miR-541-3p
- hsa-miR-4438
- hsa-miR-4667-5p
- hsa-miR-374a-5p
- hsa-miR-365a-5p
- hsa-miR-7151-3p
- hsa-miR-4492
- hsa-let-7f-2-3p
- hsa-miR-92b-3p
- hsa-miR-762
- hsa-miR-1285-3p
- hsa-miR-1260a
- hsa-miR-335-5p
- hsa-miR-4468
- hsa-miR-320c
- hsa-miR-4761-3p
- hsa-miR-608
- hsa-miR-3199
- hsa-miR-6893-5p
- hsa-miR-1185-2-3p
- hsa-miR-6763-5p
- hsa-miR-1343-5p
- hsa-miR-1324
- hsa-miR-30a-5p
- hsa-miR-3150a-3p
- hsa-let-7b-3p
- hsa-miR-6819-3p
- hsa-miR-185-3p
- hsa-miR-4486
- hsa-miR-615-3p
- hsa-miR-320b
- hsa-miR-6875-5p
- hsa-miR-4789-5p
- hsa-miR-6862-5p
- hsa-miR-4740-3p
- hsa-miR-6756-5p

microRNA set: positive regulation of neutrophil extravasation (GO:2000391)
